Cellulitis and abscess of face/neck
Homo sapiens, Enrichr library PheWeb 2019

Set type: genes mapped to variants associated with a trait
Resource: http://pheweb.sph.umich.edu/

Genes (18):
AC007382.1 ADGRG1 ASXL3 DAOA DIP2C GSTT2B INHBA NKAIN2 NOL4 NRXN1 PDSS1 PIK3C3 PTPRG SORL1 TAF5L TJP2 URB2 WNT11
